Organism: Homo sapiens
Source: ChEA3, Enrichr query co-occurrence library
Content: the 300 genes that most often appear with the factor in gene lists submitted for enrichment analysis

Co-occurring genes (299):
ZIC5, EGR1, ZIC3, SOX2, BHLHE40, ZIC1, OTX2, AURKB, FOS, PAX6, LRIG1, ADM, NCOA3, ID3, DDIT4, COL1A1, DUSP6, SFRP2, FZD7, GJA1, CXCR4, SOX9, IGFBP2, HOOK2, MEIS2,
CXXC1, TUBB2B, FOXC1, CCND1, LHX2, MSX1, HOOK1, NR2F1, PMAIP1, DDR2, FOXD1, LEF1, ID1, CRABP1, SHISA2, IGFBP3, SOX11, SLC7A11, TFAP2A, VCAN, SIX1, ATP1A2, FZD9, STC2, IRX3,
SERPINE2, JUN, CCND2, THBS1, SERPINB8, CCN2, CACNA1A, GATD3, BMP7, BCL11A, TXNIP, VIM, EBF3, NR2F2, CA2, PITX2, CCN1, ID2, CENPF, RRM2, TGFBI, GPC4, CYP1B1, SPRY2, PXDN,
LHX1, MYC, APOE, NEFL, SOX4, OTX1, BAMBI, DLX1, TOP2A, KIT, TWIST1, TCF7L2, WNT5A, DUSP4, INSM1, ID4, ZFP36L1, CNTNAP2, PTPRZ1, ETV4, VSIG2, KLF4, MLF2, EFNB2, COL4A1,
CHEK2, CDC20, EN2, ELAVL2, MT2A, DUSP5, CYP26A1, PHLDA1, FGFR3, NPTX2, LPAR1, BIRC5, FZD2, TNC, GDF15, NFIA, HEY2, IRX2, NR4A2, SALL1, EGR2, SLC2A1, ATF3, FGFR1, SALL3,
PSAT1, ITM2C, JAG1, EFEMP1, CDKN1A, DLX2, EOMES, DLK1, PTP4A3, OSER1, NELL2, IFITM1, DPYSL2, FST, TFAP2C, RGS2, UBE2C, ADAMTS1, EPCAM, SLC7A5, BMP4, GBX2, CKB, TUBB2A, ENC1,
EPHA4, GATA3, LHFPL3, CDH2, EBF1, GJB2, HMGA1, SPRY4, SHOX2, HSPB1, SEMA6A, CRABP2, ASS1, LOXL2, SFRP1, CELSR1, EDNRB, GAD1, COL5A2, NPPC, KIF1A, FZR1, EPHA2, LGALS1, SLIT2,
PTN, LRCH4, CDCA7, LRP8, CXCL10, COL1A2, TUBB3, ANXA1, IGFBP5, DNMT3B, MAFB, MEST, MKI67, KLF6, DUSP12, PITX1, TGFBR3, ONECUT2, SP8, ZFP36L2, PODXL, TINAGL1, COL4A2, HMGB2, CSRP2,
POU4F1, CGNL1, EBF2, CITED2, IGF2BP1, ETV5, CEBPB, PEG10, MEIS1, BDNF, GNG4, TCF7L1, LINGO1, SOX3, COCH, DSP, DLGAP5, COL2A1, FOSB, TPM1, DKK1, CRMP1, SOCS2, EPAS1, FN1,
HEY1, PLPP3, UCHL1, NRN1, SALL2, RND3, NNAT, VGF, PIMREG, EEF1A2, SPRY1, ANLN, SIX4, CTHRC1, CAV1, FAT1, EGLN3, TGIF1, CNTN1, BST2, INA, SULF1, DLEC1, GADD45G, KRT18,
ASPM, SALL4, LMNB1, ACTA2, CTDSP2, POU3F2, PLPPR3, FZD8, GADD45A, UNC5B, FOXQ1, EGR3, RCOR2, EFNA2, FSCN1, IL17RD, GAL, PHGDH, GABRB3, ZIC4, SOX21, GLDC, HHAT, MECOM, HMMR,
MYCN, JUNB, ENO2, SERPINE1, TOX3, CBLN1, CLU, JARID2, PROM1, LIN28B, ALDH1A3, PKN1, MAP1B, MELK, CADPS2, CDK1, MRTFA, CAMK2N1, IFITM3, LPL, MYB, GNPDA1, FOXF2, COL3A1

Transcription factor: ZIC2 (Zic family zinc finger 2)
